# small molecule transport: decreased rate (inositol)

Organism: Saccharomyces cerevisiae S288C
Source: Saccharomyces Genome Database phenotype annotations

Genes whose perturbation gives this phenotype (3):
- KCS1 (inositol polyphosphate kinase KCS1): null, classical genetics, standard phosphate, rate of inositol export is slowed in the null mutant in standard phosphate media, phenocopying pho84 PMID:42567923
- PHO84 (phosphate transporter PHO84): null, classical genetics, standard phosphate, rate of inositol export is slowed in the null mutant in standard phosphate media PMID:42567923
- VIP1 (inositol polyphosphate kinase VIP1): null, classical genetics, standard phosphate, rate of inositol export is slowed in the null mutant in standard phosphate media, phenocopying pho84 PMID:42567923

Parent terms: is a small molecule transport: decreased rate
